Gene list: ACVR2A
Species: Homo sapiens
Database: Enrichr library BioPlex 2017
Set type: proteins that physically interact with the named protein or belong to its complex
Resource: http://bioplex.hms.harvard.edu/

Genes (13):
- DAAM2 (dishevelled associated activator of morphogenesis 2)
- PCDHAC1 (protocadherin alpha subfamily C, 1)
- RNF11 (ring finger protein 11)
- TNFRSF10A (TNF receptor superfamily member 10a)
- MRAP2 (melanocortin 2 receptor accessory protein 2)
- LRRIQ1 (leucine rich repeats and IQ motif containing 1)
- PTGER3 (prostaglandin E receptor 3)
- HEPACAM2 (HEPACAM family member 2)
- LDLRAD4 (low density lipoprotein receptor class A domain containing 4)
- HAVCR2 (hepatitis A virus cellular receptor 2)
- TLR2 (toll like receptor 2)
- GINM1 (glycosylated integral membrane protein 1)
- RUSF1 (RUS family member 1)
